Organism: Homo sapiens
Source: Harmonizome dataset COSMIC Cell Line Gene CNV Profiles
Set type: cell line
Association: gene-cell line associations by copy number variation of gene across cell lines
Measurement: copy number variation by microarray

Low copy number (55):
- ATP8B4 (ATPase phospholipid transporting 8B4 (putative))
- SLC27A2 (solute carrier family 27 member 2)
- BRD10 (bromodomain containing 10)
- ERMP1 (endoplasmic reticulum metallopeptidase 1)
- MLANA (melan-A)
- MIR4665 (microRNA 4665)
- RANBP6 (RAN binding protein 6)
- PLGRKT (plasminogen receptor with a C-terminal lysine)
- PDCD1LG2 (programmed cell death 1 ligand 2)
- CD274 (CD274 molecule)
- AK3 (adenylate kinase 3)
- RLN2 (relaxin 2)
- IL33 (interleukin 33)
- RLN1 (relaxin 1)
- RCL1 (RNA terminal phosphate cyclase like 1)
- INSL4 (insulin like 4)
- UHRF2 (ubiquitin like with PHD and ring finger domains 2)
- TPD52L3 (TPD52 like 3)
- SLC1A1 (solute carrier family 1 member 1)
- PLPP6 (phospholipid phosphatase 6)
- CDC37L1 (cell division cycle 37 like 1, HSP90 cochaperone)
- SPATA6L (spermatogenesis associated 6 like)
- MIR101-2 (microRNA 101-2)
- JAK2 (Janus kinase 2)
- GLDC (glycine decarboxylase)
- INSL6 (insulin like 6)
- UTRN (utrophin)
- KDM4C (lysine demethylase 4C)
- HS3ST3A1 (heparan sulfate-glucosamine 3-sulfotransferase 3A1)
- PCDHA9 (protocadherin alpha 9)
- MPDZ (multiple PDZ domain crumbs cell polarity complex component)
- FOXD4 (forkhead box D4)
- LINC00583 (long independently transcribed non-coding RNA 583)
- PUM3 (pumilio RNA binding family member 3)
- GLIS3-AS1 (GLIS3 antisense RNA 1)
- GLIS3 (GLIS family zinc finger 3)
- KCNV2 (potassium voltage-gated channel modifier subfamily V member 2)
- VLDLR (very low density lipoprotein receptor)
- TYRP1 (tyrosinase related protein 1)
- LURAP1L (leucine rich adaptor protein 1 like)
- NFIB (nuclear factor I B)
- ZNG1A (Zn regulated GTPase metalloprotein activator 1A)
- SMARCA2 (SWI/SNF related BAF chromatin remodeling complex subunit ATPase 2)
- DMRT2 (doublesex and mab-3 related transcription factor 2)
- DMRT3 (doublesex and mab-3 related transcription factor 3)
- DOCK8 (dedicator of cytokinesis 8)
- DOCK8-AS1 (DOCK8 antisense RNA 1)
- DMRT1 (doublesex and mab-3 related transcription factor 1)
- RFX3 (regulatory factor X3)
- KANK1 (KN motif and ankyrin repeat domains 1)
- SNORD27 (small nucleolar RNA, C/D box 27)
- PTPRD (protein tyrosine phosphatase receptor type D)
- AMY2A (amylase alpha 2A)
- AMY1A (amylase alpha 1A)
- TUSC1 (tumor suppressor candidate 1)

Set: NCI-H2347
